Methylmalonic Aciduria and Homocystinuria, cblJ Type
Rattus norvegicus, Rat Genome Database disease ontology annotations

Identifier: DOID:9005863
Synonyms: ABCD4-RELATED CONDITION; MAHCJ; METHYLMALONIC ACIDEMIA WITH HOMOCYSTINURIA, TYPE CBLJ
Parent terms: is a Methylmalonic Aciduria and Homocystinuria
Evidence codes: ISO sequence orthology

Genes annotated directly (1):
- Abcd4 (ATP binding cassette subfamily D member 4): ISO from OMIM; ISO from ClinVar PMID:16199547
